Organism: Homo sapiens
Source: DIANA-TarBase v9

Targets supported by AGO-IP (8):
ALKBH4 CDK10 DNAJC18 DSN1 FOS PDE3B RIOK2 TOX4

Targets supported by AGO-IP, Microarrays (3):
NUBPL RORA RSPH1

Targets supported by AGO-IP, Microarrays, PAR-CLIP (1):
- API5 (apoptosis inhibitor 5)

Targets supported by CLASH (2):
PFN1 ARMC7

Targets supported by Chimeric fragments (2):
MT-CO3, POLR1B

Targets supported by Chimeric fragments, Microarrays (1):
MBNL1

Targets supported by Chimeric fragments, PAR-CLIP (1):
CCNT1

Targets supported by HITS-CLIP (185):
IGFBP4, MICAL3, WDR17, NOTCH3, ZFAND3, LYPD3, SPPL3, SLC39A1, ETS1, MTOR, C1orf122, PATL1, PPP6R2, OGFOD1, UBE2H, BLMH, KBTBD6, MED13, IPO13, NCAM1, DBP, KANSL1, PTPN1, HTT, LRP12,
ARHGEF28, MTUS2, SMIM13, PRLR, TENM3, TMEM161A, LFNG, C1S, B4GALT2, SCRN1, GMPPB, HERC2, SPTBN1, PGLS, TGOLN2, NFIX, GART, NDRG4, LRRC4B, SLC30A1, TNPO1, PSMB4, PCDH7, ZBTB39, VLDLR,
PLXNA2, XPO1, APEX1, ROBO1, TTN, KIF1A, NOL6, LRPPRC, GPM6B, LMO7, ARF1, PDE12, ARHGAP11B, COL4A2, RNF217, SNAP91, COPG1, DGKZ, GPKOW, SPTAN1, PPP2R2C, UBP1, DDX52, DOCK3, PITPNM2,
REXO4, UBQLN1, BAIAP3, SEC31A, PIP5K1C, NBEA, EML4, SLC16A9, NAV1, KDM4C, PMVK, E2F3, CALU, FAM222B, NANS, ATG2B, SOBP, SYTL2, EPB41L1, PPM1G, HARS1, ST3GAL1, CNOT7, TNPO2, ADM,
TUT1, ST8SIA2, FOXO3, UBE2R2, KLC4, MDN1, CSNK2A1, CHTF18, CAMK2D, TM9SF4, ATXN7L3, NCAPH, STIM2, BLTP1, ZMYND11, GRIA3, CDK9, AHCYL1, ACLY, NEDD4L, MAN2A1, DENND2B, ABL2, ENSG00000258461, POGZ,
ALDH9A1, DHCR24, CNN3, GRIN2B, GCH1, ATXN1, CEBPZ, RAD54L2, FAM193B, VANGL1, PFKP, TRMT6, INTS2, ENSG00000262302, MRPL27, HDLBP, SHANK2, KALRN, TRIM32, DORIP1, KRT7, ACSL1, PCDH11Y, NEMP1, KRT8,
DYNC1H1, CLDN7, GTF3C2, DDOST, SLC24A4, SMC5, NPRL3, MTSS1, TIMMDC1, DHX30, HM13, UBR4, COL6A2, PTPN3, ENSG00000285779, PLXDC1, SEC61A1, TNKS, DYNC2I1, SLC30A5, CLSTN1, SULF2, SLC2A10, DDB1, RNF20,
NCAM2, H2AC6, PDPK1, XPC, TAF1, SERINC3, FBXL18, SREBF2, SLIT1, NRXN1

Targets supported by HITS-CLIP, Microarrays (6):
ATP9A PDE8B PLPPR4 DCPH1 TP53INP2 AHI1

Targets supported by HITS-CLIP, Microarrays, PAR-CLIP (1):
- NFE2L1 (NFE2 like bZIP transcription factor 1)

Targets supported by HITS-CLIP, Microarrays, RNA-Seq (1):
ANKRD52

Targets supported by HITS-CLIP, PAR-CLIP (20):
- ACACB (acetyl-CoA carboxylase beta)
- ARID1A (AT-rich interaction domain 1A)
- ASXL1 (ASXL transcriptional regulator 1)
- ATP1A1 (ATPase Na+/K+ transporting subunit alpha 1)
- DDX3X (DEAD-box helicase 3 X-linked)
- FBXO11 (F-box protein 11)
- FLNB (filamin B)
- HCFC1 (host cell factor C1)
- KAT6A (lysine acetyltransferase 6A)
- KCMF1 (potassium channel modulatory factor 1)
- PPIB (peptidylprolyl isomerase B)
- RNGTT (RNA guanylyltransferase and 5'-phosphatase)
- S100A14 (S100 calcium binding protein A14)
- SETD1B (SET domain containing 1B, histone lysine methyltransferase)
- SRF (serum response factor)
- SSRP1 (structure specific recognition protein 1)
- TCF3 (transcription factor 3)
- TIAL1 (TIA1 cytotoxic granule associated RNA binding protein like 1)
- TNRC18 (trinucleotide repeat containing 18)
- ZNF142 (zinc finger protein 142)

Targets supported by HITS-CLIP, qCLASH (1):
SLC25A5

Targets supported by Microarrays (605):
COL16A1, FOXO1, NLRP14, H3C6, MOB3C, HIVEP1, CRYGB, ATP6V1C1, C6orf120, TTPA, STS, PTRHD1, CRISP1, RCAN2, FBXO15, TSHB, SLC25A21, GSPT1, RHOC, CYB561D1, NLRP11, JAZF1, REEP3, LSS, SLC67A2,
HAS3, ZDHHC8, CCDC146, OLIG1, CRABP2, NPTX1, ARRDC3, C9orf43, R3HDM2, ABHD3, TBCEL, LBH, KLF9, PRELID1, AACS, SLIRP-OT1, SUPT6H, COPS8, PLA1A, RASSF5, THBS2, TOX2, UPK1A, BAALC-AS2, TCERG1L,
PREPL, SLC39A10, SSTR4, DIO2, RPRD1A, C19orf33, SPAG17, JPH1, IRAK1BP1, CPPED1, MGAT1, CXCL9, CXCL8, ESX1, CLIP4, RASL10A, IL20RA, TKTL1, LLGL2, BIRC3, NOS3, PRAG1, SNX12, CYB561A3, SERPINB8,
RTN1, CCDC12, LRP8, CTCF, MPDZ, SPMIP10, TAF5L, ADA2, ARL5C, CLCN5, PGM2L1, CMPK2, DUSP7, PGLYRP3, CA13, RLN3, PAX9, PARD6B, ANKRD30B, EGR1, PDLIM5, CCNO, PRM2, BTBD7, SNAI1,
ANO3, RAB33B, CACNA2D1, HNRNPC, TACC1, BRCC3, FRMPD1, SLC46A3, ERMP1, EGR3, ERICH6, SHROOM3, CC2D1A, SYCN, DESI2, SPIN4, TM4SF4, ZNF280B, ALDH1A1, KRTAP19-1, SLC38A11, ULK2, SDHAF2, TRIM71, HMCN1,
TMEM263, PSKH2, SYTL5, HYAL3, SAMD5, CNRIP1, CHAC2, NDRG1, CLTRN, PDGFRB, SLITRK5, PPFIA4, VPS25, MS4A2, ITGA8, RAB2B, GJA8, GABRR2, NALF2, TMEM140, PPP1R14C, ADARB1, DEPTOR, RAB31, TMED2,
SLK, AMPD3, KRTAP1-3, LCMT1, PLEKHA6, ZMYND12, RIMS3, EPDR1, IGFBP3, MAN1A2, CSF3R, CHIC1, ITGB1BP2, MGRN1, CCDC160, AKAP6, CEP15, ACP1, SLC38A4, BRPF3, RAB30, JAK1, RYBP, IL17D, L3MBTL4,
SUMO1, FHIP2A, EXOSC6, SORBS1, L2HGDH, RRN3, PRC1, TMEM72, TNFAIP8, ADCY7, INA, KDELR3, HSPB3, MN1, RC3H2, MCC, HHAT, PLPP3, HERPUD2, ALDH3A1, SORCS2, DOLPP1, SPINK7, ADGRG2, TPD52L1,
WDR1, KCNJ2, HECA, BTBD16, HSPBAP1, GJB1, CYP26B1, SESN3, UBE2D3, BEX5, ACVR1C, DPEP3, HSF5, KSR2, STAR, POU1F1, LAG3, EBF2, SEPHS1, HOXA11, CARMIL1, ELAPOR2, ANGPTL6, GALNT17, RFX6,
CEBPB, SIRT4, MVP, FRMD6, SAMTOR, RPL39L, RASSF6, IFNAR1, CDKN1B, PABPC4L, USP43, STC2, CDC42SE2, NMRK1, NXPE3, SMAD9, PPME1, TMEM25, MKX, LSM8, DHRS3, ZNF264, ATP12A, APOA4, C16orf78,
SAV1, HSD11B1, SLC10A4, IL1RAP, RNF149, ECEL1, ERGIC1, SLC49A4, FAM110C, SMURF2, PRR18, WNT7A, RNF44, SPTLC2, DNAJA4, NFATC2IP, CRYBB1, GMPPA, PPIP5K2, GLTP, REEP1, ABAT, CERS4, TBPL1, INSIG1,
TIGD5, TANGO2, FNBP1L, FGF12, ATRN, COL15A1, TBL1XR1, WASF3, CDC50A, SLC7A5, SGCA, TXNIP, ADIPOR2, IRAG1, ZNF404, RGS2, MDFIC, SLC7A4, SLC7A7, RTP3, PLK1, GSDME, SNED1, MARCHF5, TAS2R3,
LRRC23, B3GNT8, STARD4, ATG9A, FHL1, GSDMB, VAMP7, HBS1L, ADO, SH3D19, ALLC, BMP2, BEND4, RASGRF2, PTPRT, HOXA5, AGBL2, STPG4, PIR, GNPNAT1, CPA3, PSG3, SERINC5, KRTAP1-5, SLIT2,
FAM13B, MFSD6, SBSPON, SORBS2, SALL4, IPO7, NIPA2, ZNF718, NPC1L1, GPR3, BOD1, SLC38A1, CLDN17, BHMT, KCTD12, CD34, TBC1D8B, WNT8B, SELENOT, MEGF8, POU3F4, JDP2, SNX16, C21orf91, C3orf70,
DDIT4, ZFX, HDAC4, C1orf198, GNG12, DIRAS1, CHP2, FKBP6, WNT2, PRNP, RDX, ANKRD34C, CORIN, GLCE, WDR7, PWWP3B, TCF7L1, CA2, MAP3K21, CHGB, KISS1R, TLCD2, HRH1, SMYD2, ZCCHC12,
GABARAPL1, PRELID2, HPN, LNPK, KANK4, SAMD12, PRIMA1, C8orf34-AS1, SCARA3, DOCK8-AS1, AUH, EPHX4, FLNC, ABHD14B, TMEM119, SLX4IP, NUPR1, CETN2, SPATA2, ITGA9, MARCKS, GTF2IRD2B, EMC7, ZMAT3, SLC16A7,
FAM151A, ARL13B, LRRK1, JAM3, DNASE1L2, GFPT1, RAB40AL, RTKN, GATA6, DSC1, PPP3CA, TRIM38, PPM1F, CELF2, ARID4B, GET3, IVL, TK2, YIPF6, GLS, CDK5R1, LIF, SDC1, CENPN, CES4A,
ANLN, F8, FBXL4, APEX2, FABP2, MTO1, PPARA, INHBB, PEX26, CACUL1, TTLL1, ITPR1, PLLP, ABHD17C, CMTM4, SLC22A12, TCHH, BET1, KLHL21, ALDH5A1, UGCG, CCDC185, PLSCR4, LRRC25, RAB18,
COLEC12, PHF6, RASL11A, RNF38, CNOT6L, IFNA2, IL18R1, PDE5A, ZBED2, CR1L, MBD5, GPD1L, ATP6V1E2, PTGFRN, ADAMTS16, STING1, HSPB7, MYO15A, SPP1, POU2AF3, GATA3, TMEM245, USP9X, CORO7, CYRIB,
LMO7DN, SEC14L1, SERTAD2, TMEM47, MALL, EPHX1, ARMC9, SAR1A, MEST, SCG5, ATG16L1, MFAP4, DCUN1D1, MAGEA8, PRAME, ZDBF2, ZBTB20, STK32B, BZW1, SYPL2, COXFA4L2, C20orf173, TRIQK, MSI2, SLC16A14,
FAM90A1, PTGIS, ADSS1, REPS2, CPEB1, CDKN1C, NACA2, SEMA4F, NUBP1, PSTPIP2, LRRC10B, SLC6A6, YPEL5, HTR2B, NIPAL1, RASSF2, F10, B9D2, DUSP22, ZNF610, TBC1D5, DYNC1LI2, RBM24, C4BPA, LARP4B,
ZC4H2, DPEP1, G0S2, DNAAF4, TAOK1, GAPDHS, NREP, PPA1, PKIG, SALL3, CFAP299, THEM6, MOSPD1, RHBDF1, TRPC6, IFT70B, TMEM129, NFIA, DHH, CCR5, HLA-DMA, DYNLRB2, ACAN, GJA1, MAP3K8,
HOXB6, EPB41L3, GALR2, KHDRBS2, AKAIN1, MAP3K5, NR4A2, PUS7, DBT, MXD1, UBE4A, ABHD5, SLC7A11, LGR6, LURAP1L, SGCB, TRIML2, AP1S2, CD81, FMR1, CCDC126, TREH, CCL1, MXRA5, PAGE5,
CCL2, ZFP57, EVA1B, FCHO2, REG4, SLC13A5, PLEKHA7, FLT3LG, ZNF423, SOCS2, SLC9A6, PSMD10, UCHL5, CRIP1, CDC42EP5, AFP, PLPP2, OR3A2, TCFL5, ATOH1, SRMS, RNF11, WFDC1, HOGA1, STARD3NL,
FKBP4, JAKMIP3, PRKAA1, SIPA1L2, ACTC1

Targets supported by Microarrays, PAR-CLIP (9):
- AGAP1 (ArfGAP with GTPase domain, ankyrin repeat and PH domain 1)
- ATP11A (ATPase phospholipid transporting 11A)
- IER3IP1 (immediate early response 3 interacting protein 1)
- ONECUT3 (one cut homeobox 3)
- RNF220 (ring finger protein 220)
- TMEM170A (transmembrane protein 170A)
- TRPS1 (transcriptional repressor GATA binding 1)
- ZFHX3 (zinc finger homeobox 3)
- ZIC2 (Zic family zinc finger 2)

Targets supported by Microarrays, PAR-CLIP, RNA-Seq (2):
- CERK (ceramide kinase)
- TMEM109 (transmembrane protein 109)

Targets supported by Microarrays, RNA-Seq (28):
AGPAT5, ARID3B, ATP8B2, BTBD3, CCM2, CKS1B, FGF13, FKBP1A, GPR137C, HLA-DQB1, HOXA1, KLHL28, LEPROT, MAN1A1, MOB3B, MTMR9, NANOS1, NAPA, NUDT1, PCDHGC4, RAB27A, REEP4, RGS10, SHCBP1, SPSB1,
TNIP2, TNRC6C, TRAK2

Targets supported by PAR-CLIP (230):
AAMP, AARS1, ACIN1, ACTB, ACTN4, ACVR2B, ADGRA2, ADGRL1, AIFM1, AKAP13, AMOTL1, ANKRD11, ARHGAP23, ARHGEF11, ARHGEF19, ARRB1, ASB7, ATF5, ATP2A2, ATP5MC1, ATXN3, BAG6, BCL2L1, BCL9L, BICD2,
BUD23, C11orf96, CACNA1H, CAD, CCAR2, CDC20, CHD3, CIZ1, CLDN12, CLUH, CNN2, COL12A1, CPSF1, CSNK1A1, CTDP1, CYB5B, DAB2IP, DCAF5, DCP1A, DDR1, DEF6, DENND5A, DGKD, DIAPH1, DIP2C,
DMTF1, DNAAF5, DNAJA3, DVL1, ECE1, EDC4, EEA1, EHBP1L1, EHF, EIF1AD, EIF3L, EIF4G1, ELFN2, EMD, EPHB6, ERP29, ETV3, EXOSC2, EXT2, EZR, FAM120A, FAM171A1, FASN, FBXO32, FHOD1,
FLNA, FRMD4B, FSCN1, FURIN, FUS, GAA, GALNT2, GATAD2A, GFI1, GPBP1L1, GRIK5, GRK2, GTF3C1, H1-0, H2BC12, H3-3B, HECTD4, HIF1A, HIRA, HMGXB4, HNRNPU, HNRNPUL1, HR, HROB, HSD17B10,
HSPA4, HSPA5, HUWE1, IFFO2, IK, IMMT, INO80E, INPP5K, IRS1, IRS2, ITPA, KAT7, KCTD15, KIF18B, KMT2A, KPNB1, LMNB2, MAP1LC3B, MAP3K3, MARCKSL1, MED15, MID1, MLEC, MRFAP1, MRPL38,
MT-ND4, MT-ND5, MTMR3, MYH9, MYO18A, NABP1, NACC1, NBL1, NCOR2, NDST1, NIPBL, NONO, NT5DC3, OSGIN1, PABPC1, PDE4A, PEX6, PHLDA2, PIAS4, PIEZO1, PIM2, PIN1, PINK1, POLR3A, PPIF,
PPP1R15A, PROSER1, PRRC2A, PSMC2, PTBP1, PTPMT1, PTPN6, RAB11FIP1, RACK1, RBM25, RECQL4, RHEB, RHOA, RIC1, RNF26, RPF1, RPL10, RPL35A, RPL8, RPS14, RPS6, RPS9, RRP12, RSBN1, SDC4,
SEZ6L2, SF1, SIGMAR1, SLC25A20, SLC25A3, SMARCC1, SMARCC2, SPEN, SREBF1, SRFBP1, SRRM1, SRSF5, SSR1, STAG2, STIM1, STIP1, STK35, STRN, STT3B, STXBP2, TBP, TCF7L2, TDP1, THAP4, TIMELESS,
TLN1, TNFRSF12A, TRAM2, TRIM28, TRIP12, TRMT1, TSR1, TUBB4B, UBA2, UBE2K, UBE3B, UNK, USP30, VASP, VCPIP1, VPS18, VSIG10, XRCC6, XRRA1, YIPF2, YY1, ZBTB38, ZBTB7A, ZMYND8, ZNF148,
ZNF384, ZNF462, ZNF503, ZNF644, ZNF768

Targets supported by PAR-CLIP, qCLASH (3):
EIF3B, HMGB2, SHMT2

Targets supported by RNA-Seq (48):
- AP1S3 (adaptor related protein complex 1 subunit sigma 3)
- BCL2L12 (BCL2 like 12)
- BDKRB2 (bradykinin receptor B2)
- CAPN5 (calpain 5)
- CCNA1 (cyclin A1)
- CEBPA (CCAAT enhancer binding protein alpha)
- CERS2 (ceramide synthase 2)
- CROT (carnitine O-octanoyltransferase)
- CYBA (cytochrome b-245 alpha chain)
- DHRS2 (dehydrogenase/reductase 2)
- E2F5 (E2F transcription factor 5)
- EMILIN3 (elastin microfibril interfacer 3)
- ESCO2 (establishment of sister chromatid cohesion N-acetyltransferase 2)
- F8A1 (coagulation factor VIII associated 1)
- F8A2 (coagulation factor VIII associated 2)
- F8A3 (coagulation factor VIII associated 3)
- FAM171A2 (family with sequence similarity 171 member A2)
- FKBP1C (FKBP prolyl isomerase family member 1C)
- HSPB8 (heat shock protein family B (small) member 8)
- HSPE1-MOB4 (HSPE1-MOB4 readthrough)
- INO80C (INO80 complex subunit C)
- KCTD2 (potassium channel tetramerization domain containing 2)
- KMT5A (lysine methyltransferase 5A)
- KRT80 (keratin 80)
- MAF (MAF bZIP transcription factor)
- MKNK2 (MAPK interacting serine/threonine kinase 2)
- NACC2 (NACC family member 2)
- NAT1 (N-acetyltransferase 1)
- ORAI2 (ORAI calcium release-activated calcium modulator 2)
- PNPO (pyridoxamine 5'-phosphate oxidase)
- POLE4 (DNA polymerase epsilon 4, accessory subunit)
- PRKAG2 (protein kinase AMP-activated non-catalytic subunit gamma 2)
- PRKCI (protein kinase C iota)
- RBM11 (RNA binding motif protein 11)
- RECK (reversion inducing cysteine rich protein with kazal motifs)
- SLC36A1 (solute carrier family 36 member 1)
- SMPD1 (sphingomyelin phosphodiesterase 1)
- SNN (stannin)
- SOD2 (superoxide dismutase 2)
- SPRYD3 (SPRY domain containing 3)
- STX11 (syntaxin 11)
- SULT1A3 (sulfotransferase family 1A member 3)
- TMEM126B (transmembrane protein 126B)
- UGT8 (UDP glycosyltransferase 8)
- VAMP3 (vesicle associated membrane protein 3)
- VPS37B (VPS37B subunit of ESCRT-I)
- WSB2 (WD repeat and SOCS box containing 2)
- ZNF703 (zinc finger protein 703)

Targets supported by qCLASH (10):
- ALG3 (ALG3 alpha-1,3- mannosyltransferase)
- ANKRD40 (ankyrin repeat domain 40)
- CKAP2 (cytoskeleton associated protein 2)
- H4C3 (H4 clustered histone 3)
- MAPKAPK2 (MAPK activated protein kinase 2)
- NDUFS6 (NADH:ubiquinone oxidoreductase subunit S6)
- PRPS1 (phosphoribosyl pyrophosphate synthetase 1)
- TMEM132B (transmembrane protein 132B)
- WIPI1 (WD repeat domain, phosphoinositide interacting 1)
- YTHDF2 (YTH N6-methyladenosine RNA binding protein F2)

microRNA: hsa-miR-941
